GOBP_POSITIVE_REGULATION_OF_ALPHA_BETA_T_CELL_DIFFERENTIATION
Homo sapiens, MSigDB 2026.2.Hs, GO biological process

positive regulation of alpha-beta T cell differentiation

Exact source: GO:0046638

Members (43):
HLA-DRA, OPA1, FOXP3, IL12RB1, HLA-DRB1, LILRB4, PRKCZ, AP3B1, TGFBR2, RHOA, CD80, EP300, SOCS1, TNFSF4, NLRP3, MALT1, GPR65, IL23R, RARA, IL18, NFKBID, CCL19, ZBTB7B, NKAP, BRD4,
BRD2, CBFB, SOCS5, RUNX1, MIR21, CD86, GLI3, IHH, IL12B, NCKAP1L, NFKBIZ, KLHL25, SHH, ANXA1, IL23A, PNP, ZBTB16, RUNX3
